# DMBX1 (diencephalon/mesencephalon homeobox 1)

Organism: Homo sapiens
Source: ChEA3 tissue library, lung
Content: genes co-expressed with the factor in samples of this tissue

Co-expressed genes (300):
SNTG1 FIMP1 CAMK2A RP11-467I20.3 ZNF579 DNAJC8P1 ADAM3A RAB6D CHCHD2P6 ART4 ACCS FBXL12 RPL31P11 AP000281.1 TEKT3 FAM221B ZC3H15 GTPBP8 RPSAP26 RP9 THTPA P4HA3 CTC-543D15.1 SH2D4A RAD51
RASGRF2 RP11-254G11.1 NENF C2orf76 CCT6B RPP14 MINAR2 PCMTD1 MOG RP11-302I18.1 CSNK2A1 DZANK1 RP11-367E12.4 MTMR1 NOA1 NUDT22 GUSBP2 SEPSECS HOXB7 DMAC2 NDST3 CUL2 POU5F2 PRND RHEX
AC000095.12 RP5-1099D15.1 TRMT10B PHKG2 SPIRE2 TPRKB TAF7L RP11-597G23.1 ETFDH CTB-50L17.14 RP11-561B11.2 AAMDC DENND5B TXN2 TSTD2 FAABTP C22orf46P SEPTIN9 AIDA RPL10P3 RPL10AP6 HOXA4 RMND5B NLN PTGDR2
FLG2 TMEM14B TUSC1 EEF1A1P42 MRPL48 SIX1 HACD1 FBXO44 PGAM5 CAPN10 SMIM10 ZNF765 KLC3 MADCAM1 RPUSD3 RPS26P2 PCDHB16 GTF3C2 COX15 BRAP RP11-64B16.2 HMGXB4 D2HGDH NRIP2 SNAP47
TEN1-CDK3 HSPA4L CTB-70D19.1 PRR11 CYP4F9P RP1-128O3.6 MTCO3P27 TOMM22P1 NSA2 LAPTM4BP2 RP11-113D6.3 RPL34P29 CDH15 RP11-319C21.1 AC012671.2 ATP5MGP7 RP11-669B18.1 RP11-366L18.1 TUFM RPS3AP2 FKBP2 AC083855.5 AC007389.2 OR51F2 TYW2
ATP1B3P1 OR7E100P PEBP1P1 RP11-1O7.1 LINC03042 GRAMD4P4 RP1-276J11.2 NPAS2 OR5M2P CEP44 GRM6 CTA-326K9.1 ZNF840P RP3-399J4.2 RPS20P1 EIF4A1P3 RPL9P2 RP11-586D19.1 MTND2P18 TOMM20P4 RPL5P26 SNX18P2 CAMK1 C2orf78 RPL12P37
OR51K1P OR55B1P RP11-439A17.5 PRMT6 RP11-927P21.7 AVEN OR7E117P WSCD2 MTCP1 RPL12P19 ADCY2 EXOC5P1 RPSAP43 RP11-430H12.2 ZBTB45 CARM1LP KIZ ATPAF2 OR7E10P RP11-440E5.1 RPL21P2 RP11-463H24.1 RP11-104C4.6 TRNT1 HSD17B10
TRAPPC2L RPL12P13 RPL31P7 RP11-377K22.2 MRPL20 CTD-2194F4.2 HSD11B1L PTCD1 FGD5P1 SNRPB2 RPL31P1 AKAP5 PA2G4 RPL21P119 MPV17L2 RPL14P3 TATDN1 RPS12P5 RPL7AP73 PEX14 RPL7P23 CDY22P TRAJ35 MOCOS C16orf82
AREL1 FTSJ1 SLC12A8 GS1-165B14.2 SKA2 AC013404.1 BASP1 RP11-423H2.1 POLE3 OR4C2P FRG1EP FAH SOX6 CCDC32 RPL31P35 SUDS3 TRAF3 RP11-436J20.1 LBHD1 ANKRD13C-DT MGAT5B RPL3P5 RP11-144L1.8 PLD6 RP11-728D14.6
ARL17B RP11-400K9.1 TRPM3 CROCCP3 AC007279.2 SPATA2 EPGN GTPBP4 SPACA6 PRR34 RPS4XP2 KDM4D SNRPE POLR1G ANKS3 UQCRHL CBX3 SPC24 CTD-2315A10.2 RP11-452J6.2 UTP4 CH17-60O17.11 IGHVII-44-2D ZSCAN10 RP11-220I1.4
DRG1 RP11-609L3.1 NRBF2P1 PRMT5 SMIM15 CHFR AC007016.3 CAVIN3 RP11-254A17.1 DHRS4 ELP5 SNRPD3 RP11-963H1.1 SWSAP1 EEF1DP3 NUS1P3 CDC14B EIF1P3 NT5C3B CTD-2301A4.1 CISD3 RP11-114H24.4 HMGA1P1 RP11-10G12.2 RPL7P24
SETP1 RP11-153I24.5 RPSAP75 INSYN1 ZNF93 ZNF713 TRIM32 AIG1 ANKRD19P NME4 CIART RP11-14I17.1 PDK3 SNRPCP14 PSG10P RSPH3 TRIP13 GAPDHP72 SNAPC1 PPP1R37 HNRNPCP10 SOCS5P4 DPCD PRC1 RP11-19G24.1
